Organism: Homo sapiens
Source: MSigDB 2026.2.Hs, GO biological process

Members (236):
DTL DYNLL1 GPR132 ZW10 DYNC1LI1 E2F7 SLFN11 MIR638 ZWINT MIR21 ANGEL2 MBTPS1 BRCA1 NEK11 ZC3H12D MIR133B BUB1 BMP4 ETAA1 ZFYVE19 FBXO31 RFPL1 MIR26A1 DYNC1H1 WEE1
RB1 CDC20 MIR19B1 DYNLT3 DYNLT1 TIPIN CLSPN MIR29B1 DYNC1I2 PML AVEN TPR MIIP RAD9B RFWD3 CDC14B KLHL22 FOXN3 INTS3 TIMELESS BABAM1 ZNF830 DACT1 TAOK3 CHEK2
ZFP36L2 MEIOC DGKZ NME6 PLK3 ACVR1 ANAPC15 MRNIP MIR134 DYNLL2 CDKN2D CDKN1A TSNAX FHL1 SPC25 CDKN1C BTG3 PTEN CHMP4C CCNB1 TRIM39 ATR MYO16 VPS4A BRD7
BABAM2 RAD17 CDC7 SDE2 FAM107A SKA1 HECA RINT1 RAD21 NBN GPNMB CRLF3 JADE1 MIR195 TRIAP1 GEN1 PABIR1 MUC1 CDKN2B DYNC1I1 MIR451A WAC NHERF1 KNL1 GAS1
MAD2L2 KANK2 RPA2 NDC80 RBL2 PRAP1 CENPF CDC73 DONSON PLK1 AURKB RGCC MDC1 CHEK1 ZNF655 UIMC1 BUB1B TP53 MIR137 NUF2 IL10 ATF2 INCENP MIR133A1 MAD2L1BP
BRINP3 PTPN3 NOP53 BRINP1 YTHDC2 SPDL1 LCMT1 TAOK2 HASPIN PRP4K INHBA HUS1 IK MIR29A IER3 MIR30C2 EME2 CDK5RAP2 MAD1L1 MAD2L1 EME1 ATM NABP2 TEX14 PDIK1L
BRINP2 NAE1 DYNLRB1 TNF FANCD2 APC PKD2 CCL2 MRE11 STK35 BRCC3 FOXC1 MIR362 CCND1 TRIM35 SCRIB BMP7 PPP1R10 AURKC GFI1B TFDP3 CDCA8 BUB3 RBL1 MIR892B
MAP3K20 USP44 BRSK1 KNTC1 MIR16-1 PRMT2 RBBP8 MIR15A PRKDC RAD50 CHFR TRIP13 CDK5RAP3 TAOK1 XRCC3 BCL6 ZWILCH SETMAR SPC24 KLF4 PINX1 FBXO5 MIR29C TOPBP1 ZFP36L1
HEXIM2 CDKN1B TTK CDK2 BARD1 BLM MIR15B TOM1L1 DYNLRB2 NABP1 MIR193A MUS81 CDK1 GMNN RPS27L ABRAXAS1 FZR1 RBM46 ZNF207 DCUN1D3 CDK2AP2 TICRR INIP CACNB4 SKA3
FZD3 RAD9A TOM1L2 DBF4 PKMYT1 DUSP1 HUS1B DLG1 CTNNB1 BIRC5 GTPBP4

Gene list: GOBP_NEGATIVE_REGULATION_OF_MITOTIC_CELL_CYCLE
negative regulation of mitotic cell cycle
Exact source: GO:0045930
